GO term: cytidine to uridine editing
Species: Gallus gallus
Database: Gene Ontology annotations
Description: The conversion of a cytosine residue to uridine in an RNA molecule by deamination.
Identifier: GO:0016554
Parent terms: is a base conversion or substitution editing
Aspect: biological process
Evidence codes: IBA biological aspect of ancestor; IEA electronic annotation

Genes annotated directly (4):
- APOBEC2 (apolipoprotein B mRNA editing enzyme catalytic subunit 2): involved in, IBA; IEA
- A1CF (APOBEC1 complementation factor): involved in, IEA
- RBM47 (RNA binding motif protein 47): involved in, IEA
- AICDA (activation induced cytidine deaminase): involved in, IBA
